Transcription factor: ZSCAN20 (zinc finger and SCAN domain containing 20)
Species: Homo sapiens
Database: ChEA3, Enrichr query co-occurrence library
Content: the 300 genes that most often appear with the factor in gene lists submitted for enrichment analysis

Co-occurring genes (299):
HHAT, CHD6, TRAF3, NCOA3, PXDN, EGR1, CELSR1, BHLHE40, JUN, HOOK2, DDR2, CTDSP2, HOOK1, PDE4DIP, DDIT4, RERE, PITRM1, LRIG1, MACF1, PDPK1, ATP2B4, AURKB, ZFHX3, AHNAK, PKN1,
DHX8, ARID5B, FEM1C, LCOR, HIVEP3, POLR1B, ZBTB40, MELTF, MRTFA, PHC2, ERRFI1, PLXNA2, CACNA1A, NFIA, DST, VPS13D, AHDC1, ARHGEF10L, VSIG2, STK40, NAV2, ZMIZ1, PRKCSH, FAT1, FGFR1,
UBR4, FANCA, FOS, TRPS1, PLPPR3, SRGAP1, NEDD4L, PTP4A3, ARID1A, SORL1, DPYSL2, TRIO, ANK3, ZFP36L1, PRDM2, ETS1, PDE4D, SIPA1L2, ATF3, CROCC, KLF6, TCF7L2, CDKN1A, TINAGL1, GATD3,
SPEN, ASAP1, TNS3, IFFO2, CHD9, SPRED2, DHRS3, EPHA2, LAMC1, IER5, ADGRL2, HSPG2, MYH9, JARID2, BTG2, NELL2, KIAA1217, BCL9, KAT6B, DNPEP, LMO4, PIK3R1, DUSP6, ITM2C, PRNP,
PHLDA1, DUSP5, NAV1, KIF26B, PFKFB3, SMAD3, DUSP10, HECA, PTPRF, SZT2, CADM1, NCOR2, IRS1, BCL2L11, HELZ, HDAC9, ZHX2, EFNA2, FRMD4A, NR4A2, CADPS2, IGF1R, TANC2, KANK1, JAG1,
CLIC4, DUSP12, SETBP1, MYO1B, SPSB1, CREB5, IRF2BP2, LPP, CAMTA1, TIAM1, HIVEP2, FKBP5, EPB41, FN1, FMO4, CTTNBP2NL, BACH2, PTPRU, FRYL, ARID1B, ABTB2, SULF2, PIGU, MAML3, RHOU,
RREB1, SRCAP, E2F2, CENPF, COLEC11, PDE4B, MICAL2, HIVEP1, FLNB, LUZP1, PIK3R3, DDOST, FOXP1, AKAP12, MEIS1, LPIN1, MGAM, CHD7, CASZ1, PITPNM2, AKAP13, ZBTB38, NF1, TLE4, PBX1,
PREX1, FNIP2, KIF1B, AGRN, NR2F2, LGALS12, ARRDC3, POU2F1, WDFY3, SORBS2, SYNE1, TMTC2, EGFR, GNPDA1, RARA, NOTCH2, PER3, TLE3, NUAK1, NFATC2, LEF1, SGK1, PTPRS, DENND1B, EDEM3,
DLEC1, OSER1, FCHSD2, PTPRJ, TRIM62, ATP1A1, ZNF462, NFIB, UBE4B, ID3, POLR1G, KCNMA1, SMIM29, SYNE2, TNS1, GLI2, ZMYM1, NIPAL3, PRKCE, ZFP36L2, GBE1, NFIX, TRIB1, CREB3L2, AGAP1,
SERPINB8, LPAR1, DNAJC6, SESN2, SDK1, TNRC18, ABHD2, PLEC, NDRG1, ZEB2, TANC1, RALGAPA2, ID1, AUTS2, ANK1, BCL6, SH3PXD2A, RGS3, ECE1, GSE1, PHF21A, KMT2B, LYST, LRCH1, LMO7,
DOCK9, DIP2B, KLF10, HDAC4, BCAR3, CSF1, KDM4A, PAFAH2, SOX5, PCDHB16, EGLN3, SVIL, MTCL2, VPS13B, BCL2, NIBAN1, PTPN14, FNDC3B, PUM1, ERC1, CCND1, FOXN3, ID2, EEF2K, DOCK10,
LRP4, AZIN2, STMN1, ARHGAP24, MLF2, C1D, STON2, ST3GAL1, DHX15, ETV5, ASPM, SSBP3, ZNF691, KMT2C, NT5E, DENND2B, EPHA4, MGAT5, CDC42BPA, FMNL2, LMNA, TXNIP, PLPP3, ABCA1
